OLFM2
Homo sapiens, Enrichr library BioPlex 2017

Set type: proteins that physically interact with the named protein or belong to its complex
Resource: http://bioplex.hms.harvard.edu/

Genes (32):
BANP, BMP7, CBY1, CTDNEP1, DNAJB9, DPYSL4, DTNB, DVL2, EGFL7, FEM1B, GALNS, GPATCH8, HAUS8, KDM5C, LRIF1, METTL3, MSTO1, N4BP2L2, NCOR1, OLFM1, OLFM3, PEX6, POFUT4, PRMT2IP, RNF40,
SDF2L1, TUBB1, USP54, VCPIP1, ZFHX4, ZNF507, ZSWIM8
